Organism: Homo sapiens
Source: miEAA, HMDD precursor

microRNAs (258):
hsa-let-7a-1, hsa-let-7a-2, hsa-let-7a-3, hsa-let-7a-5p, hsa-let-7b, hsa-let-7c, hsa-let-7d, hsa-let-7e, hsa-let-7f-1, hsa-let-7f-2, hsa-let-7f-5p, hsa-let-7g, hsa-let-7i, hsa-mir-1-1, hsa-mir-1-2, hsa-mir-100, hsa-mir-101-1, hsa-mir-101-2, hsa-mir-103a-1, hsa-mir-103a-2, hsa-mir-103b-1, hsa-mir-103b-2, hsa-mir-106a, hsa-mir-107, hsa-mir-10a,
hsa-mir-10b, hsa-mir-122, hsa-mir-1224, hsa-mir-1226, hsa-mir-1228, hsa-mir-122b, hsa-mir-1238, hsa-mir-124-1, hsa-mir-124-2, hsa-mir-124-3, hsa-mir-1245a, hsa-mir-1258, hsa-mir-125a, hsa-mir-125b-1, hsa-mir-126, hsa-mir-127, hsa-mir-128-2, hsa-mir-129-1, hsa-mir-129-2, hsa-mir-1297, hsa-mir-1298, hsa-mir-130a, hsa-mir-130b, hsa-mir-132, hsa-mir-1323,
hsa-mir-133a-1, hsa-mir-133b, hsa-mir-134, hsa-mir-135a-1, hsa-mir-135a-2, hsa-mir-135b, hsa-mir-136, hsa-mir-137, hsa-mir-138-1, hsa-mir-138-2, hsa-mir-139, hsa-mir-140, hsa-mir-141, hsa-mir-142, hsa-mir-143, hsa-mir-144, hsa-mir-145, hsa-mir-146a, hsa-mir-146b, hsa-mir-148a, hsa-mir-148b, hsa-mir-149, hsa-mir-150, hsa-mir-152, hsa-mir-154,
hsa-mir-155, hsa-mir-15a, hsa-mir-17, hsa-mir-181a-2, hsa-mir-181b-1, hsa-mir-181b-2, hsa-mir-181c, hsa-mir-182, hsa-mir-183, hsa-mir-184, hsa-mir-185, hsa-mir-186, hsa-mir-187, hsa-mir-18a, hsa-mir-18b, hsa-mir-190b, hsa-mir-191, hsa-mir-192, hsa-mir-193a, hsa-mir-195, hsa-mir-196a-1, hsa-mir-196a-2, hsa-mir-196b, hsa-mir-197, hsa-mir-1973,
hsa-mir-198, hsa-mir-199a-1, hsa-mir-199b, hsa-mir-19a, hsa-mir-19b-1, hsa-mir-200a, hsa-mir-200b, hsa-mir-200c, hsa-mir-202, hsa-mir-203a, hsa-mir-203b, hsa-mir-205, hsa-mir-206, hsa-mir-208a, hsa-mir-20a, hsa-mir-21, hsa-mir-210, hsa-mir-212, hsa-mir-214, hsa-mir-215, hsa-mir-216a, hsa-mir-216b, hsa-mir-217, hsa-mir-218-2, hsa-mir-219a-1,
hsa-mir-22, hsa-mir-221, hsa-mir-222, hsa-mir-223, hsa-mir-224, hsa-mir-23a, hsa-mir-24-1, hsa-mir-24-2, hsa-mir-25, hsa-mir-26a-1, hsa-mir-26a-2, hsa-mir-26b, hsa-mir-27a, hsa-mir-27b, hsa-mir-299, hsa-mir-29a, hsa-mir-29b-1, hsa-mir-29b-2, hsa-mir-29c, hsa-mir-300, hsa-mir-301a, hsa-mir-301b, hsa-mir-30a, hsa-mir-30b, hsa-mir-30c-1,
hsa-mir-30c-2, hsa-mir-30d, hsa-mir-30e, hsa-mir-31, hsa-mir-32, hsa-mir-320a, hsa-mir-324, hsa-mir-326, hsa-mir-328, hsa-mir-330, hsa-mir-331, hsa-mir-335, hsa-mir-338, hsa-mir-33a, hsa-mir-33b, hsa-mir-340, hsa-mir-342, hsa-mir-346, hsa-mir-34a, hsa-mir-34b, hsa-mir-34c, hsa-mir-361, hsa-mir-362, hsa-mir-365a, hsa-mir-365b,
hsa-mir-3662, hsa-mir-372, hsa-mir-373, hsa-mir-374a, hsa-mir-375, hsa-mir-376a-1, hsa-mir-376a-2, hsa-mir-377, hsa-mir-378a, hsa-mir-381, hsa-mir-410, hsa-mir-411, hsa-mir-412, hsa-mir-423, hsa-mir-4286, hsa-mir-4302, hsa-mir-4326, hsa-mir-4423, hsa-mir-449a, hsa-mir-4500, hsa-mir-450a-1, hsa-mir-451a, hsa-mir-485, hsa-mir-486-1, hsa-mir-487b,
hsa-mir-490, hsa-mir-493, hsa-mir-494, hsa-mir-495, hsa-mir-497, hsa-mir-498, hsa-mir-499a, hsa-mir-499b, hsa-mir-500a, hsa-mir-503, hsa-mir-504, hsa-mir-506, hsa-mir-5100, hsa-mir-511, hsa-mir-513a-1, hsa-mir-513a-2, hsa-mir-517a, hsa-mir-520b, hsa-mir-520e, hsa-mir-520h, hsa-mir-522, hsa-mir-526b, hsa-mir-542, hsa-mir-545, hsa-mir-548j,
hsa-mir-564, hsa-mir-574, hsa-mir-582, hsa-mir-592, hsa-mir-605, hsa-mir-608, hsa-mir-610, hsa-mir-614, hsa-mir-629, hsa-mir-630, hsa-mir-638, hsa-mir-641, hsa-mir-652, hsa-mir-660, hsa-mir-663a, hsa-mir-671, hsa-mir-7-1, hsa-mir-7-2, hsa-mir-7-3, hsa-mir-769, hsa-mir-873, hsa-mir-9-1, hsa-mir-9-2, hsa-mir-9-3, hsa-mir-92a-1,
hsa-mir-93, hsa-mir-937, hsa-mir-939, hsa-mir-944, hsa-mir-95, hsa-mir-96, hsa-mir-98, hsa-mir-99a

microRNA set: Lung Neoplasms
